Organism: Mus musculus
Source: RegNetwork

Targets (22):
- Cav3 (caveolin 3)
- Polr2k (polymerase (RNA) II (DNA directed) polypeptide K)
- Polr1c (polymerase (RNA) I polypeptide C)
- Gtf2h4 (general transcription factor II H, polypeptide 4)
- Ercc3 (excision repair cross-complementing rodent repair deficiency, complementation group 3)
- Polr1a (polymerase (RNA) I polypeptide A)
- Cdk7 (cyclin dependent kinase 7)
- Taf1c (TATA-box binding protein associated factor, RNA polymerase I, C)
- Ap3b1 (adaptor-related protein complex 3, beta 1 subunit)
- Gtf2h3 (general transcription factor IIH, polypeptide 3)
- Dmd (dystrophin, muscular dystrophy)
- Cav1 (caveolin 1, caveolae protein)
- Ercc2 (excision repair cross-complementing rodent repair deficiency, complementation group 2)
- Fbxo32 (F-box protein 32)
- Polr1b (polymerase (RNA) I polypeptide B)
- Taf1b (TATA-box binding protein associated factor, RNA polymerase I, B)
- Poli (polymerase (DNA directed), iota)
- Mnat1 (menage a trois 1)
- Ccnh (cyclin H)
- Htt (huntingtin)
- Polr2h (polymerase (RNA) II (DNA directed) polypeptide H)
- Ttf1 (transcription termination factor, RNA polymerase I)

Regulator: Ptrf (caveolae associated 1)
